Gene list: PERIPHERAL BLOOD
Species: Homo sapiens
Database: Enrichr library TISSUES Experimental 2025
Set type: genes or proteins expressed in a tissue or cell type
Resource: https://tissues.jensenlab.org/Search

Genes (1779):
AARS1, AARS2, ABHD17A, ABI1, ABRACL, ACAA1, ACADVL, ACD, ACLY, ACSBG1, ACTN1, ACTR10, ACTR1B, ACTR2, ACTR3, ADA, ADA2, ADAM10, ADAR, ADCY7, ADD1, ADD3, ADI1, ADIPOR1, ADPGK,
ADRM1, ADSL, AFTPH, AGAP3, AGPAT1, AHCY, AHNAK, AHSA1, AIMP1, AKAP17A, AKIRIN2, AKNA, AKR1A1, AKR1B1, ALDH1A2, ALDH2, ALDH9A1, ALDOC, ALG5, ALKBH5, ALOX5AP, AMMECR1, AMPD2, AMZ2, ANAPC11,
ANAPC5, ANP32A, ANP32B, ANP32E, ANXA1, ANXA11, ANXA5, ANXA6, ANXA7, AP2A1, AP2M1, AP2S1, AP3D1, AP3S1, APEX1, APMAP, APP, APRT, ARCN1, ARF1, ARF3, ARF4, ARF5, ARFGAP3, ARGLU1,
ARHGAP1, ARHGAP18, ARHGAP25, ARHGAP45, ARHGDIB, ARHGEF18, ARHGEF6, ARL4C, ARL5A, ARL6IP1, ARL6IP4, ARL6IP5, ARL8B, ARMCX6, ARPC2, ARPC3, ARPC4-TTLL3, ARPC5, ARRB2, ARV1, ARVCF, ASS1, ATF4, ATG101, ATG2A,
ATIC, ATOSA, ATP13A1, ATP13A2, ATP1B3, ATP2A2, ATP2A3, ATP5F1A, ATP5F1B, ATP5F1D, ATP5F1E, ATP5IF1, ATP5MC2, ATP5MC3, ATP5MF, ATP5MJ, ATP5MK, ATP5PB, ATP5PD, ATP5PF, ATP5PO, ATP6AP1, ATP6AP2, ATP6V0B, ATP6V0C,
ATP6V0D1, ATP6V0E1, ATP6V1A, ATP6V1B2, ATP6V1F, ATP6V1G1, ATRAID, ATXN10, AUP1, AZIN1, B2M, B4GALT1, BABAM1, BAG6, BAHCC1, BANF1, BASP1, BCAP31, BCL11A, BCL11B, BCLAF1, BEX2, BEX3, BHLHE40, BIRC2,
BLCAP, BLNK, BLOC1S6, BLTP2, BMP6, BNIP3L, BRD2, BRD4, BST2, BTAF1, BTBD1, BTG1, BTG2, BTN3A3, BUB1B, BUB3, BUD31, BZW1, BZW2, CA14, CAB39, CALCOCO2, CALM1, CALM2, CALM3,
CALR, CAMK2N2, CAMLG, CANX, CAP1, CAPN12, CAPN2, CAPNS1, CAPRIN1, CAPZA1, CAPZA2, CAPZB, CARHSP1, CARS1, CASP1, CBFA2T3, CBFB, CBX1, CBX3, CBX5, CBX6, CCAR1, CCDC50, CCDC73, CCDC85B,
CCL3, CCL4, CCNB2, CCNC, CCND3, CCNDBP1, CCNG1, CCNI, CCNL1, CCR2, CCS, CCT2, CCT3, CCT4, CCT5, CCT6A, CCT7, CCT8, CD164, CD1B, CD2AP, CD36, CD37, CD38, CD3D,
CD3E, CD4, CD44, CD46, CD47, CD48, CD52, CD53, CD63, CD74, CD79A, CD81, CD83, CD99, CD99L2, CDC123, CDC16, CDC25B, CDC42, CDC50A, CDIPT, CDK1, CDK11A, CDK2AP1, CDK2AP2,
CDK5RAP3, CDKN1B, CDKN3, CDPF1, CDV3, CEBPB, CEBPD, CELF1, CELF2, CENPH, CENPM, CENPU, CERKL, CERS6, CFAP45, CFP, CHCHD3, CHD4, CHFR, CHI3L2, CHMP1A, CHMP5, CHPT1, CHST15, CIAO2A,
CIAO2B, CIMIP2A, CIRBP, CKAP4, CKAP5, CKS1B, CKS2, CLEC10A, CLEC1B, CLEC7A, CLIC1, CLINT1, CLNS1A, CLPTM1, CLTA, CLTC, CMC2, CMPK1, CMPK2, CMTM3, CMTM6, CNBP, CNDP2, CNOT1, CNOT7,
CNPY3, CNRIP1, COASY, COMMD3, COPA, COPB1, COPB2, COPE, COPS2, COPS5, COPS6, COPZ1, CORO1A, CORO1C, COTL1, COX4I1, COX5A, COX5B, COX6A1, COX6B1, COX6C, COX7A2, COX7A2L, COX7B, COX8A,
COXFA4, CPNE1, CPNE3, CPSF7, CPT1B, CPVL, CREB3L3, CRELD2, CRLF3, CRTC3, CS, CSDE1, CSE1L, CSF2RB, CSK, CSNK1A1, CSNK1G2, CSNK2B, CST3, CSTA, CSTB, CTBP1, CTBP2, CTDNEP1, CTDSP2,
CTSB, CTSC, CTSH, CTSS, CUL3, CUTA, CUX2, CWC22, CX3CR1, CXCR4, CYB561A3, CYB5R3, CYBA, CYBB, CYBC1, CYCS, CYFIP2, CYTH1, CYTH4, CYTIP, DAB2, DACH1, DAD1, DAPK1, DARS1,
DAZAP2, DBNL, DCK, DCPS, DCTN2, DCTN3, DCTN6, DDAH2, DDB1, DDIT3, DDIT4, DDOST, DDX1, DDX17, DDX18, DDX24, DDX27, DDX39A, DDX3X, DDX42, DDX46, DDX5, DDX54, DDX55, DEK,
DENND4B, DENND5A, DENR, DERL2, DHRS7, DHX15, DHX16, DHX9, DKC1, DLGAP3, DNAAF3, DNAJA1, DNAJB9, DNAJC5, DNASE1L3, DNMT1, DNTT, DOCK2, DPEP3, DPM1, DPP8, DPYSL2, DRAM2, DRAP1, DRC2,
DSTN, DTX4, DUSP2, DUSP22, DUSP5, DUT, DYNLL1, DYNLRB1, DYNLT1, EAPP, ECH1, ECHS1, ECM2, EDF1, EEF1B2, EEF1D, EEF2, EFHD2, EIF1, EIF1B, EIF2S2, EIF2S3B, EIF3A, EIF3B, EIF3CL,
EIF3D, EIF3E, EIF3F, EIF3G, EIF3H, EIF3I, EIF3K, EIF3L, EIF3M, EIF4A1, EIF4A2, EIF4A3, EIF4B, EIF4G1, EIF4G2, EIF4H, EIF5, EIF5AL1, EIF6, ELAVL1, ELOB, ELOC, ELOVL5, EMC7, EML6,
EMP3, ENO1, ENSA, ENY2, EPB41L5, EPHA2, ERAP2, ERBIN, ERGIC3, ERH, ERP29, ERP44, ESD, ESRRA, ESYT1, ESYT2, ETFA, ETFB, EVI2A, EVI2B, EVL, EWSR1, EZR, F8A1, F8A3,
FABP5, FADS2, FAM111A, FAM117A, FAM120A, FAM133A, FAM156B, FAM32A, FANCI, FASN, FAT1, FAU, FBL, FBXL5, FBXO25, FBXO7, FBXO9, FCER1A, FCER1G, FCGRT, FCHSD2, FCMR, FCN1, FDFT1, FDPS,
FDX1, FERMT3, FEZ2, FGL2, FGR, FKBP11, FKBP1A, FKBP1C, FKBP2, FKBP3, FLNB, FLOT1, FNBP1, FNBP4, FNTA, FOS, FOSB, FTH1, FUNDC1, FUS, FYN, GABARAP, GABARAPL2, GAK, GANAB,
GAPT, GAREM2, GARS1, GAS6, GCC2, GDI1, GDI2, GGACT, GGCT, GHITM, GINM1, GINS1, GINS2, GLG1, GLIPR1, GLO1, GLRX5, GLUL, GLYAT, GMFG, GMNN, GMPS, GNA15, GNAI2, GNAI3,
GNAQ, GNB1, GNG5, GNL3, GNPAT, GNS, GOLGA3, GOLGA7, GOLPH3, GORASP2, GPBP1, GPX4, GRB2, GRHPR, GRN, GRTP1, GSN, GSTK1, GSTO1, GSTP1, GTF2A2, GTF2I, GUK1, GUSB, GYG1,
GZMB, H1-10, H2AC21, H2AX, H2AZ1, H2AZ2, H2BC12, H3-3B, H3-5, HADHA, HADHB, HAX1, HCK, HCLS1, HDAC1, HDAC2, HEBP2, HECA, HERPUD1, HEXB, HHEX, HIF1A, HIGD1A, HINT1, HLA-DMA,
HLA-DMB, HLA-DPA1, HLA-DQA1, HLA-DQA2, HLA-DQB2, HLA-DRA, HLA-DRB1, HLA-DRB3, HLA-DRB5, HLA-E, HLTF, HM13, HMGA1, HMGB2, HMGCS1, HMGN1, HMGN3, HMGN4, HNRNPA0, HNRNPA2B1, HNRNPA3, HNRNPAB, HNRNPC, HNRNPD, HNRNPDL,
HNRNPF, HNRNPH1, HNRNPH2, HNRNPH3, HNRNPK, HNRNPL, HNRNPM, HNRNPR, HNRNPU, HNRNPUL1, HPRT1, HSD17B11, HSD17B12, HSP90AA1, HSP90AB1, HSP90B1, HSPA1A, HSPA5, HSPA8, HSPA9, HSPD1, HSPE1, HYOU1, IARS1, IARS2,
ICAM3, ID2, IDH2, IDH3B, IER2, IER3, IER5, IFI16, IFI30, IFI35, IFNGR1, IFNGR2, IGBP1, IGFBP2, IGFBP3, IGFLR1, IL10RA, IL18BP, IL1B, IL2RG, IL3RA, ILF3, ILK, IMMT, IMP4,
INO80B, INPP5D, INSIG1, INTS10, IQGAP1, IQSEC1, IRAK1, IRF1, IRF3, IRF4, IRF7, IRF8, ISCU, ISG15, ISG20, ITGAE, ITGB1, ITGB2, ITGB7, ITM2A, ITM2B, ITM2C, JAK1, JAML, JCHAIN,
JPT1, JTB, JUND, KARS1, KCMF1, KCTD12, KCTD5, KDM3A, KGD4, KHDC4, KHDRBS1, KHSRP, KIAA0930, KIAA1143, KIF20B, KIF23, KIF5B, KLC1, KLF10, KLF16, KLF2, KLF4, KLF6, KMT2E, KMT5C,
KNTC1, KPNA2, KPNB1, KRT5, KTN1, LAIR1, LAMP1, LAMP5, LAMTOR1, LAMTOR5, LAP3, LAPTM4A, LAPTM5, LASP1, LBHD1, LBR, LCK, LDHA, LDHD, LEF1, LENG1, LEPROT, LGALS1, LGALS3, LGALS9,
LHFPL2, LILRA4, LIME1, LITAF, LMAN2, LMBRD1, LMO2, LOC102724428, LPXN, LRP10, LRPAP1, LRRC47, LRRC59, LRRC8D, LRRFIP1, LSAMP, LSM1, LSM3, LSM4, LSM5, LSM6, LSM7, LSP1, LTA4H, LUC7L3,
LY96, LYPLA1, LYZ, M6PR, MACROH2A1, MAD2L1, MAD2L2, MAEA, MAFB, MAGED1, MAN1A1, MAN2A2, MAN2B1, MANF, MAP1LC3B, MAP1LC3B2, MAP2K3, MAPK1IP1L, MAPKAPK2, MAPKAPK3, MAPRE1, MAPRE2, MARCHF7, MARF1, MAT2A,
MAT2B, MBD1, MBD4, MBNL1, MCCC1, MCCD1, MCL1, MCM3, MCM5, MCM6, MCM7, MCUB, MCUR1, MDFIC, MDH2, MEA1, MED10, MEF2C, MELK, METTL9, MFSD1, MIEN1, MKNK2, MKRN2, MLEC,
MLF2, MLH1, MMADHC, MNDA, MOAP1, MOB1A, MOGAT1, MORF4L1, MORF4L2, MPC2, MPEG1, MRFAP1, MRPL14, MRPL23, MRPL3, MRPL30, MRPL41, MRPL52, MRPL57, MRPS10, MRPS18B, MRPS26, MRPS33, MRPS5, MS4A6A,
MSL1, MSN, MTCH1, MTCH2, MTDH, MTHFD2, MTIF3, MTPN, MUSK, MX1, MX2, MYB, MYBL2, MYC, MYCBP2, MYD88, MYDGF, MYH10, MYH9, MYL12A, MYL12B, MYL6, MYL6B, MYO10, MYO1F,
MYRF, MZB1, NAA50, NAB2, NADK, NAE1, NAGK, NANS, NAP1L1, NARS1, NASP, NAXD, NCAPG, NCF1, NCF2, NCF4, NCK2, NCKAP1L, NCOA4, NCSTN, NDEL1, NDRG1, NDUFA1, NDUFA10, NDUFA11,
NDUFA12, NDUFA13, NDUFA9, NDUFAB1, NDUFAF3, NDUFB1, NDUFB10, NDUFB11, NDUFB2, NDUFB4, NDUFB5, NDUFB6, NDUFB8, NDUFB9, NDUFC1, NDUFC2, NDUFS2, NDUFS4, NDUFS5, NDUFS6, NDUFV1, NDUFV2, NECAP2, NEDD8, NEK7,
NFE2L2, NFKBIA, NFKBIZ, NGLY1, NGRN, NHP2, NIPSNAP1, NISCH, NKTR, NME2, NME4, NMI, NMT1, NOB1, NOLC1, NOMO1, NONO, NOP10, NOP2, NOP53, NOP56, NOSIP, NOTCH2NLB, NPC2, NPM1,
NPPC, NRDC, NREP, NRN1, NSA2, NSD2, NSRP1, NUCB1, NUCB2, NUCKS1, NUF2, NUP210L, NUP50, NUP93, NUSAP1, NXF1, OAT, OAZ1, OAZ2, OCIAD1, OFD1, OGT, OLA1, OS9, OSBPL8,
OTUD6B, OVOL3, P2RY14, P4HB, PABPC4, PACSIN1, PACSIN2, PAG1, PAGE3, PAICS, PALM2AKAP2, PAPOLA, PAPSS1, PARK7, PARL, PARP1, PARP10, PAXX, PCBP1, PCBP2, PCDHB11, PCLAF, PCM1, PCNA, PCNP,
PDAP1, PDCD10, PDCD4, PDCD6IP, PDHB, PDIA3, PDIA4, PDIA5, PDIA6, PDSS1, PDXDC1, PDZD9, PEA15, PEBP1, PFDN2, PFDN5, PFKL, PFN1, PGAM4, PGAP2, PGK1, PGLS, PHB1, PHB2, PHC1,
PHF11, PHPT1, PI4KA, PILRB, PIP4K2A, PITPNB, PITPNM1, PJA2, PJVK, PKM, PLAC8, PLBD1, PLCD3, PLEK, PLEKHA7, PLEKHJ1, PLEKHO1, PLIN3, PLIN4, PLP2, PLTP, PLXNB2, PMAIP1, PMP22, PMPCB,
PNISR, PNN, PNOC, PNRC1, POGZ, POLE3, POLG2, POLR1A, POLR1D, POLR2B, POLR2E, POLR2F, POLR2G, POLR2L, POLR3H, POMP, POU2AF1, PP2D1, PPA1, PPA2, PPBP, PPHLN1, PPIB, PPIL3, PPP1CC,
PPP1R11, PPP1R15A, PPP2CA, PPP2CB, PPP2R1A, PPP3CA, PPP3CB, PPP4R1, PPP6C, PPP6R1, PPT1, PRAM1, PRC1, PRCP, PRDX1, PRDX2, PRDX3, PRDX4, PRDX5, PRELID1, PRICKLE4, PRKACB, PRKAR1A, PRKCB, PRKCD,
PRKCSH, PRMT1, PRNP, PRPF40A, PRPF8, PRR13, PRRC2C, PSMA1, PSMA3, PSMA4, PSMA5, PSMA6, PSMB1, PSMB10, PSMB2, PSMB3, PSMB4, PSMB6, PSMB7, PSMB8, PSMB9, PSMC1, PSMC2, PSMC3, PSMC4,
PSMC5, PSMC6, PSMD10, PSMD14, PSMD2, PSMD4, PSMD6, PSMD8, PSMD9, PSME1, PSME2, PSMF1, PSMG2, PTBP1, PTDSS1, PTGES3, PTP4A2, PTPN18, PTPN6, PTPRC, PTPRE, PTTG1IP, PUF60, PUM1, PYCARD,
QARS1, QKI, QRICH1, R3HDM4, RAB10, RAB11A, RAB1A, RAB1B, RAB23, RAB31, RAB8A, RABAC1, RABGAP1L, RAC2, RACGAP1, RACK1, RAD21, RAD9A, RALY, RAN, RANBP1, RAP1A, RAP1B, RAP1GDS1, RASSF2,
RASSF3, RBBP7, RBFOX2, RBIS, RBM14-RBM4, RBM17, RBM22, RBM25, RBM3, RBM38, RBM39, RBM5, RCBTB2, RCSD1, REC114, REEP5, REPIN1, RETSAT, REXO2, RFC4, RFTN1, RFX5, RGS1, RGS19, RGS2,
RHBDF2, RHOA, RHOB, RHOC, RHOF, RHOH, RIBC1, RING1, RMC1, RNASE6, RNF13, RNF130, RNF138, RNF31, RNF4, RNF44, RNF5, RNPEP, RNPS1, ROCK1, ROMO1, RPA3, RPAIN, RPL10A, RPL11,
RPL14, RPL15, RPL18, RPL18A, RPL19, RPL22, RPL23, RPL26L1, RPL27, RPL27A, RPL28, RPL30, RPL32, RPL34, RPL35, RPL35A, RPL36A, RPL36AL, RPL37, RPL37A, RPL38, RPL39, RPL4, RPL5, RPL6,
RPL8, RPL9, RPLP0, RPLP1, RPLP2, RPN1, RPN2, RPS11, RPS13, RPS14, RPS15, RPS15A, RPS16, RPS17, RPS18, RPS19, RPS20, RPS21, RPS23, RPS24, RPS25, RPS26, RPS27A, RPS27L, RPS28,
RPS29, RPS3, RPS3A, RPS4X, RPS5, RPS6, RPS6KA1, RPS7, RPS8, RPS9, RRAGC, RRBP1, RRM1, RRM2, RSF1, RSL24D1, RSPH10B, RSRC2, RSRP1, RTCB, RTL6, RTN3, RTN4, RTRAF, RUBCN,
RUBCNL, RWDD1, S100A10, S100A11, S100A12, S100A4, S100A5, S100A8, S100A9, SAE1, SAMHD1, SAP18, SAP30BP, SARAF, SARNP, SARS1, SART1, SASH3, SATB1, SCAF11, SCAMP2, SCAMP3, SCAMP5, SCAND3, SCD,
SCFD1, SCGB1D1, SCOC, SCPEP1, SCRN1, SDCBP, SDF4, SDR39U1, SEC11A, SEC11C, SEC13, SEC14L2, SEC16A, SEC24C, SEC31A, SEC61A1, SEC61B, SEC61G, SEC62, SEC63, SEL1L3, SELENOF, SELENOS, SELENOT, SELENOW,
SELL, SELPLG, SEMA4A, SEMA4D, SEPTIN2, SEPTIN6, SEPTIN7, SEPTIN9, SERBP1, SERF1A, SERINC1, SERINC3, SERP1, SERPINF1, SERTAD1, SERTAD2, SET, SETD3, SF1, SF3A1, SF3B1, SF3B2, SF3B5, SF3B6, SFPQ,
SFT2D1, SFTPA2, SGK1, SGSM3, SH2D1A, SH3BGRL, SH3BGRL3, SH3BP5, SH3D19, SH3GLB1, SH3KBP1, SHLD2, SHOC2, SINHCAF, SKAP2, SKP1, SLAMF7, SLBP, SLC12A7, SLC15A4, SLC1A5, SLC20A1, SLC25A18, SLC25A21, SLC25A3,
SLC25A36, SLC25A5, SLC25A6, SLC35E2B, SLC38A1, SLC38A10, SLC38A2, SLC39A6, SLC3A2, SLC43A3, SLC6A17, SLC7A5, SLIRP, SLTM, SMARCE1, SMDT1, SNAP23, SNAPIN, SNF8, SNN, SNRNP200, SNRNP25, SNRNP48, SNRNP70, SNRPA,
SNRPB, SNRPB2, SNRPC, SNRPD2, SNRPD3, SNRPF, SNRPG, SNU13, SNW1, SNX17, SNX22, SNX32, SNX5, SOAT2, SOD1, SON, SORL1, SOX4, SPAG7, SPATA9, SPCS1, SPCS2, SPG21, SPINT2, SPON2,
SQOR, SRGN, SRI, SRMS, SRP14, SRP19, SRP68, SRP72, SRP9, SRPK3, SRPRA, SRRM1, SRRM2, SRRT, SRSF1, SRSF11, SRSF2, SRSF3, SRSF4, SRSF5, SRSF6, SRSF9, SSBP1, SSR1, SSR2,
SSR4, SSRP1, ST13, ST14, ST6GAL1, ST6GALNAC4, STAG2, STARD7, STAT1, STAU1, STK10, STK26, STX7, STX8, SUB1, SUCLG1, SUGT1, SUMO1, SUMO2, SUN2, SUPT16H, SURF1, SUSD6, SUZ12, SYCP2,
SYF2, SYK, TAC4, TACC1, TAF15, TAF7, TALDO1, TAPBP, TARBP1, TATDN1, TATDN2, TAX1BP1, TBC1D14, TBC1D4, TBC1D9, TBC1D9B, TBCA, TBCB, TCEA1, TCEAL6, TCF25, TCF7L2, TCIRG1, TCL1A, TEDC1,
TENT4A, TERF2IP, TEX2, TEX35, TFDP2, TFPT, TFRC, TGFBI, TGFBR2, THEMIS2, TIAL1, TIMM13, TIMM8B, TIMMDC1, TK1, TKT, TLE5, TLR7, TM9SF2, TM9SF3, TMA7, TMBIM6, TMED10, TMED2, TMED5,
TMED9, TMEM109, TMEM123, TMEM131, TMEM147, TMEM14B, TMEM203, TMEM214, TMEM230, TMEM243, TMEM248, TMEM254, TMEM59, TMEM70, TMEM87A, TMEM9B, TMSB10, TMSB15B, TMSB4X, TMT1A, TMX1, TNFAIP3, TNFAIP8, TNFAIP8L2-SCNM1, TNFRSF17,
TNFRSF1B, TNFRSF21, TNPO1, TOMM20, TOMM40, TOMM7, TOP1, TOP2A, TOR3A, TPI1, TPM2, TPR, TPT1, TPX2, TRA2B, TRAF4, TRAM1, TRAPPC8, TRIAP1, TRIM22, TRIM28, TRIM44, TRIM8, TRIP12, TRIR,
TRPV6, TSC22D3, TSEN34, TSG101, TSNAX, TSPAN13, TSPAN3, TSPAN7, TSPO, TTBK1, TTC19, TTC3, TUBA1A, TUBA4A, TUBB, TUBB6, TUBG1, TUFM, TWF2, TXNDC17, TXNIP, TXNL1, TXNL4A, TXNRD1, TYK2,
TYMS, TYROBP, U2AF1, UBA1, UBA2, UBA52, UBB, UBC, UBE2A, UBE2C, UBE2D2, UBE2D3, UBE2E1, UBE2E3, UBE2G1, UBE2I, UBE2J1, UBE2L5, UBE2L6, UBE2Q1, UBE2S, UBE2T, UBE2V1, UBE4A, UBL5,
UBR7, UBXN4, UCP2, UFC1, UFD1, UFM1, UGCG, UGP2, UHMK1, UNC50, UQCR10, UQCRB, UQCRC1, UQCRFS1, UQCRH, UQCRQ, USO1, USP11, USP4, USP47, USP48, USP7, USP9X, UTP3, UXT,
VAMP3, VAMP7, VAMP8, VBP1, VCAN, VCL, VCP, VDAC2, VDAC3, VIM, VIRMA, VOPP1, VPS26A, VPS28, VPS4A, VPS51, VPS52, VRK1, VTA1, WARS1, WASF2, WASHC4, WBP2NL, WDR1, WDR26,
WDR45, WDR45B, WDR6, WDR82, WDR83OS, WIPI2, WNT3A, XBP1, XKR8, XPNPEP1, XPNPEP3, XPO1, XRCC5, XRCC6, YARS1, YBX1, YME1L1, YPEL5, YTHDC1, YTHDF1, YTHDF2, YWHAB, YWHAE, YWHAQ, YWHAZ,
YY1, ZAP70, ZBED5, ZBTB1, ZBTB18, ZC3H11A, ZC3H15, ZCRB1, ZDHHC17, ZDHHC7, ZFAND2B, ZFAND5, ZFAND6, ZFP36, ZFP36L2, ZGRF1, ZMAT2, ZMIZ1, ZMYND11, ZNF146, ZNF207, ZNF266, ZNF28, ZNF706, ZNF786,
ZNRF2, ZRANB2, ZWINT, ZYX
